T cell cytokine production (GO:0002369)
Mus musculus, miEAA, GO Annotations indirect mature

microRNAs (4):
mmu-miR-362-3p mmu-miR-3097-3p mmu-miR-717 mmu-miR-329-3p
